Organism: Caenorhabditis elegans
Source: WormEnrichr library GO Biological Process 2018
Set type: genes annotated to a Gene Ontology biological process

Genes (20):
- rig-6 (Contactin rig-6)
- mig-17 (Metalloprotease mig-17)
- blmp-1 (B lymphocyte-induced maturation protein 1 homolog)
- pat-3 (Integrin beta pat-3)
- ced-6 (Cell death protein 6)
- ced-5 (Dedicator of cytokinesis protein 1)
- sqv-7 (UDP-sugar transporter sqv-7)
- bar-1 (Beta-catenin/armadillo-related protein 1)
- gsk-3 (Glycogen synthase kinase-3)
- unc-112 (Protein unc-112)
- ced-7 (ABC transporter ced-7;ABC transporter domain-containing protein)
- ced-12 (Cell death abnormality protein 12)
- ced-10 (Ras-related protein ced-10)
- pat-4 (Integrin-linked protein kinase homolog pat-4)
- let-2 (Collagen alpha-2(IV) chain)
- ced-1 (Cell death abnormality protein 1)
- egl-20 (Protein Wnt)
- gale-1 (UDP-glucose 4-epimerase)
- mom-5 (Protein mom-5)
- ced-2 (Cell death abnormality protein 2;SH3 domain-containing protein)

Gene set: regulation of distal tip cell migration (GO:1903354)
